# Exogenous ochronosis

Organism: Homo sapiens
Source: Enrichr library Rare Diseases AutoRIF Gene Lists
Set type: genes associated with a disease
Resource: https://amp.pharm.mssm.edu/geneshot/

Genes (11):
CAD, FER, HGD, MARS1, MIP, OTC, PRKN, SAG, SRI, TANK, UBC
